Organism: Homo sapiens
Source: Harmonizome dataset GO Biological Process Annotations 2023
Set type: biological process
Association: gene-biological process associations from curated gene annotations
Measurement: association by literature curation

Genes (284):
MSR1, RANBP3L, MYF5, TENT5A, GPC1, FES, LAMB2, GATA5, ZNF268, KDR, SOX11, SMAD3, PF4, NID1, NRCAM, LRRC8A, APOB, HGF, GPRC5B, ISL1, SFRP1, VWC2, RPS6KA1, BMPR2, ASB4,
FGF8, SOX4, GDF3, PLCB1, SNAI1, SUCO, RRAS, LAMA2, ALX1, HIF1AN, MACROH2A1, GLIPR2, ZFP36, TRPM4, ZEB1, BRD7, NELL1, SRF, PKDCC, TACSTD2, IL1B, BMAL1, LEF1, NKX2-5, DLX2,
INSM1, PPP1R13L, GDPD5, SCUBE3, KCTD11, TGFBR1, PRKD1, IL18, KITLG, CRB2, ZHX3, SULT1E1, SMARCC2, DPF3, FFAR4, LAMC1, LOXL2, RAP1A, INS, WNT4, ARID1A, TGFB3, RHOA, WDFY2, GDF6,
ID2, AAMDC, ATOH1, CTNNB1, EDN3, XBP1, FRZB, RARRES2, SMARCE1, BRINP3, TRIM32, ZC4H2, ASCL1, ADIRF, ADAM8, LCP1, PCP4, ARID1B, WNT7B, EZH2, CREBL2, AXIN2, TNXB, CD34, TCF3,
ASXL2, ACVR1, MEDAG, MTOR, YAP1, BMP7, AGTR1, PLA2G5, NEUROD4, BLOC1S5, HOXA5, ECT2, MEF2C, FGFR1, SLC6A6, PPP3CA, TMEM100, RGCC, ZBTB16, MAPK11, LRG1, BTG1, DAB2, SFRP2, SDCBP,
SMAD2, SYAP1, ALOX15B, CTNNBIP1, TGFB1, IGF1, PA2G4, RIPOR2, DNAI3, TMEM119, ADRA2C, REST, HEYL, BMP2, TGFB1I1, PRKCH, GDNF, IL6R, ACVRL1, LAMB1, DLX1, NEUROD1, NUDT21, DDR2, MAPK12,
DPF1, BRINP2, HSP90AB1, ACTL6A, KAT5, HOXD3, CMKLR1, CSF3, CCNA2, CDS1, FOXN1, CEACAM1, FOXC1, NOCT, PLA2G10, RPS6KA3, NFKB1, TGFBR2, SMARCA2, MYOD1, IMPACT, SMARCD3, RIN2, LRP3, CD36,
NEUROG1, TCF4, GCNT2, CCN2, ACVR2A, ACTL6B, PAX8, SP7, RAPGEF2, BLOC1S6, PDPN, PBRM1, NPNT, PLA2G2A, HOXA11, AKIRIN1, CPNE1, SMARCD1, SIN3A, SOX6, MYOG, NBL1, CSF2, BMP4, FBN2,
SIRT6, PLA2G3, SMARCB1, BCL9L, BAMBI, GSK3B, TCF15, RBM24, LMO3, TGFB2, SOX9, ZNF385A, MAPK9, BMPR1B, GJA1, TMEM64, PAX2, AKT1, COL1A1, IL6, RUNX2, ACTB, MDK, SMARCA4, POU4F2,
SOX5, SMAD4, NGF, XKR8, ARID2, LRP5, ARHGEF2, MMD, HOXB4, AGT, PPARD, TIAM1, ACVR2B, CSF1, LTF, PPARG, MYF6, ADIG, SMYD1, SERPINB3, BMPR1A, AKR1B1, CARM1, FBXO5, ZFP36L1,
IL6ST, RBM4, CREB1, VHL, CEBPB, MAPK14, SERPINF2, ZNF703, MTCH2, PTK2, LAMA1, OLFM1, IGFBP3, BOC, ADRA2B, CAMK1, TWIST1, ZC3H12A, DHX36, FERMT2, MMD2, IFITM1, SMARCC1, ATRAID, BMP6,
PHF10, PTN, TP63, BEND6, SMARCD2, WWTR1, NEUROD2, CCN4, GDF5

Gene set: positive regulation of cell differentiation
Any process that activates or increases the frequency, rate or extent of cell differentiation. (Gene Ontology, GO_0045597)
Link: http://amigo.geneontology.org/amigo/term/GO_0045597
